GO term: dolichol-linked oligosaccharide biosynthetic process
Species: Arabidopsis thaliana
Database: Gene Ontology annotations
Description: The chemical reactions and pathways resulting in the formation of dolichol-linked oligosaccharide, usually by a stepwise addition of glycosyl chains to endoplasmic reticulum membrane-bound dolichol-P.
Identifier: GO:0006488
Synonyms: dolichol-linked oligosaccharide anabolism; dolichol-linked oligosaccharide biosynthesis; dolichol-linked oligosaccharide formation; dolichol-linked oligosaccharide synthesis; N-linked glycan precursor biosynthesis; N-linked glycan precursor biosynthetic process
Parent terms: is a carbohydrate derivative biosynthetic process; part of protein N-linked glycosylation
Aspect: biological process
Evidence codes: IBA biological aspect of ancestor; IEA electronic annotation; IMP mutant phenotype; ISS sequence or structural similarity; NAS non-traceable author statement

Genes annotated directly (3):
- AT2G44660 (ALG6, ALG8 glycosyltransferase family): involved in, ISS; IBA
- EBS3 (Alg9-like mannosyltransferase family): involved in, NAS PMID:20023196
- LEW3 (UDP-Glycosyltransferase superfamily protein): involved in, IMP PMID:19732381; IBA

Genes annotated directly: involved in, IBA (8):
AT1G72590, AT1G78800, AT2G16530, AT4G16710, AT5G38460, DPMS1, DPMS2, DPMS3

Genes annotated directly: involved in, IEA (5):
- ALG10 (DIE2/ALG10 family)
- AT4G18230 (UDP-N-acetylglucosamine transferase subunit ALG14-like protein)
- GPT (UDP-glcnac-adolichol phosphate glcnac-1-p-transferase)
- AT5G07630 (lipid transporter)
- AT3G57220 (Glycosyl transferase family 4 protein)
